Disease: Syndactyly-telecanthus-anogenital and renal malformations syndrome
Species: Homo sapiens
Database: Orphanet rare diseases and associated genes
Description: A rare malformation syndrome characterized by the association of toe syndactyly, facial dysmorphism including telecanthus (abnormal distance between the eyes) and a broad nasal tip, urogenital malformations and anal atresia.
Identifier: ORPHA:140952
Parent terms: is a Syndromic anorectal malformation; is a Syndrome with limb duplication, polydactyly, syndactyly, and/or hyperphalangy; is a Multiple congenital anomalies/dysmorphic syndrome without intellectual disability; is a Genetic multiple congenital anomalies/dysmorphic syndrome without intellectual disability

Associated genes (1):
- CCNQ (cyclin Q): disease-causing germline mutation(s), PMID:18297069
